rRNA (guanine) methyltransferase activity
Drosophila melanogaster, Gene Ontology annotations

Catalysis of the reaction: S-adenosyl-L-methionine + rRNA = S-adenosyl-L-homocysteine + rRNA containing methylguanine.

Identifier: GO:0016435
Parent terms: is a rRNA methyltransferase activity
Child terms with annotated genes: rRNA (guanosine-2'-O-ribose)-methyltransferase activity (1)
Aspect: molecular function
Evidence codes: IBA biological aspect of ancestor; IEA electronic annotation

Genes annotated directly (2):
- CG10903 (uncharacterized protein): enables, IEA; IBA
- CG8939 (uncharacterized protein): enables, IBA

Further genes annotated to more specific terms (1):
- CG14100 (uncharacterized protein)
